amino acid metabolic disorder
Rattus norvegicus, Alliance of Genome Resources disease annotations

An inherited metabolic disorder that is characterized by impaired synthesis and degradation of amino acids.

Identifier: DOID:9252
Synonyms: amino acid metabolism, inborn error; amino acid metabolism, inborn errors; Amino Acid Metabolism, Inherited Disorders; Congenital Amino Acidopathy; inborn amino acid metabolism disorders; inborn amino acidopathies
Parent terms: is a inherited metabolic disorder
Child terms with annotated genes: hypermethioninemia (4); 2-hydroxyglutaric aciduria (5); serine deficiency (3); methylmalonic aciduria and homocystinuria type cblG (1); adenylosuccinase lyase deficiency (1); cerebral creatine deficiency syndrome (3); hydroxyprolinemia (1); organic acidemia (37); GABA aminotransferase deficiency (1); succinic semialdehyde dehydrogenase deficiency (1); gamma-amino butyric acid metabolism disorder (2); multiple acyl-CoA dehydrogenase deficiency (4); lysinuric protein intolerance (1); dicarboxylic aminoaciduria (1); Brunner syndrome (1); 3-hydroxyisobutryl-CoA hydrolase deficiency (1); CASGID syndrome (1); diphthamide deficiency syndrome (4); mitochondrial short-chain enoyl-CoA hydratase 1 deficiency (1); 3-hydroxy-3-methylglutaryl-CoA lyase deficiency (2); neurodevelopmental disorder with spastic paraplegia and microcephaly (1); neurodevelopmental disorder with cardiomyopathy, spasticity, and brain abnormalities (1); congenital glutamine deficiency (1); developmental and epileptic encephalopathy 116 (1); immunodeficiency, developmental delay, and hypohomocysteinemia (1); mitochondrial DNA depletion syndrome 5 (1); hyperprolinemia (2); glutathione synthetase deficiency (1); tetrahydrobiopterin (BH4)-deficient hyperphenylalaninemia (4); HMG-CoA synthase 2 deficiency (1); oxoglutarate dehydrogenase deficiency (2); dimethylglycine dehydrogenase deficiency (1); aromatic L-amino acid decarboxylase deficiency (1); branched-chain keto acid dehydrogenase kinase deficiency (1); cystathioninuria (1); gamma-glutamyl transpeptidase deficiency (1); pentosuria (1); fumarase deficiency (1); isolated sulfite oxidase deficiency (1); 2-aminoadipic 2-oxoadipic aciduria (1); prolidase deficiency (1); carboxypeptidase N deficiency (1); congenital nonspherocytic hemolytic anemia 7 (1); familial hypertryptophanemia (1); nuclear type mitochondrial complex I deficiency 20 (1); hydroxykynureninuria (1); leucine-sensitive hypoglycemia of infancy (1); sarcosinemia (1); Hartnup disease (1); systemic primary carnitine deficiency disease (1); propionic acidemia (3); beta-ketothiolase deficiency (1); isovaleric acidemia (1); multiple carboxylase deficiency (2); Albinism (45); Valinemia (1); Glutaric Aciduria (2); homocystinuria (12); histidine metabolism disease (2); cystinuria (3)
Evidence codes: IEA electronic annotation; IMP mutant phenotype

Associated genes (46):
- Ivd (isovaleryl-CoA dehydrogenase): implicated via orthology, IEA based on IVD (Hsa)
- Tars1 (threonyl-tRNA synthetase 1): implicated via orthology, IEA based on THS1 (Sce)
- Echs1 (enoyl-CoA hydratase, short chain 1): implicated via orthology, IEA based on Echs1 (Dme)
- Gpt (glutamic--pyruvic transaminase): implicated via orthology, IEA based on Alat (Dme)
- Gamt (guanidinoacetate N-methyltransferase): implicated via orthology, IEA based on GAMT (Hsa)
- Nags (N-acetylglutamate synthase): implicated via orthology, IEA based on NAGS (Hsa)
- Hmgcl (3-hydroxy-3-methylglutaryl-CoA lyase): implicated via orthology, IEA based on HMGCL (Hsa), Hmgcl (Dme)
- Mcee (methylmalonyl CoA epimerase): implicated via orthology, IEA based on MCEE (Hsa)
- Asl (argininosuccinate lyase): implicated via orthology, IEA based on ASL (Hsa)
- Acad8 (acyl-CoA dehydrogenase family, member 8): implicated via orthology, IEA based on ACAD8 (Hsa)
- Acy1 (aminoacylase 1): implicated via orthology, IEA based on ACY1 (Hsa)
- Gpt2 (glutamic--pyruvic transaminase 2): implicated via orthology, IEA based on Alat (Dme)
- Pcca (propionyl-CoA carboxylase subunit alpha): implicated via orthology, IEA based on PCCA (Hsa)
- Pccb (propionyl-CoA carboxylase subunit beta): implicated via orthology, IEA based on PCCB (Hsa)
- Tars3 (threonyl-tRNA synthetase 3): implicated via orthology, IEA based on THS1 (Sce)
- Gls (glutaminase): implicated via orthology, IEA based on GLS (Hsa)
- Glul (glutamate-ammonia ligase): implicated via orthology, IEA based on Gs2 (Dme)
- Acadsb (acyl-CoA dehydrogenase, short/branched chain): implicated via orthology, IEA based on ACADSB (Hsa)
- Aldh18a1 (aldehyde dehydrogenase 18 family, member A1): implicated via orthology, IEA based on P5cs (Dme)
- Tyr (tyrosinase): implicated, IMP PMID:23409244; IMP (Tyr<em1Kyo>) PMID:23409244
- Gcsh (glycine cleavage system protein H): marker via orthology, IEA based on GCSH (Hsa)
- Oat (ornithine aminotransferase): implicated via orthology, IEA based on oatr-1 (Cel)
- Cth (cystathionine gamma-lyase): implicated via orthology, IEA based on CTH (Hsa)
- Nat8l (N-acetyltransferase 8-like): implicated via orthology, IEA based on ASPNAT (Hsa)
- Phgdh (phosphoglycerate dehydrogenase): implicated via orthology, IEA based on PHGDH (Hsa)
- Hibadh (3-hydroxyisobutyrate dehydrogenase): implicated via orthology, IEA based on Hibadh (Dme)
- Mat1a (methionine adenosyltransferase 1A): implicated via orthology, IEA based on Sams (Dme)
- Kmo (kynurenine 3-monooxygenase): implicated via orthology, IEA based on cn (Dme)
- Aldh6a1 (aldehyde dehydrogenase 6 family, member A1): implicated via orthology, IEA based on ALDH6A1 (Hsa)
- Hykk (hydroxylysine kinase): implicated via orthology, IEA based on Hykk (Dme)
- Shmt1 (serine hydroxymethyltransferase 1): implicated via orthology, IEA based on Shmt (Dme)
- Mat2a (methionine adenosyltransferase 2A): implicated via orthology, IEA based on Sams (Dme)
- Gcshl1 (glycine cleavage system protein H like 1): marker via orthology, IEA based on GCSH (Hsa)
- Bcat1 (branched chain amino acid transaminase 1): implicated via orthology, IEA based on Bcat (Dme)
- Bcat2 (branched chain amino acid transaminase 2): implicated via orthology, IEA based on Bcat (Dme)
- Agxt2 (alanine-glyoxylate aminotransferase 2): implicated via orthology, IEA based on AGXT2 (Hsa)
- Slc36a2 (solute carrier family 36 member 2): implicated via orthology, IEA based on SLC36A2 (Hsa)
- Hibch (3-hydroxyisobutyryl-CoA hydrolase): implicated via orthology, IEA based on Hibch (Dme)
- Shmt2 (serine hydroxymethyltransferase 2): implicated via orthology, IEA based on Shmt (Dme)
- Slc25a15 (solute carrier family 25 member 15): implicated via orthology, IEA based on SLC25A15 (Hsa)
- Prodh1 (proline dehydrogenase 1): implicated via orthology, IEA based on PRODH (Hsa)
- Mat2al1 (methionine adenosyltransferase 2A like 1): implicated via orthology, IEA based on Sams (Dme)
- Hmgcll1 (3-hydroxy-3-methylglutaryl-CoA lyase like 1): implicated via orthology, IEA based on Hmgcl (Dme)
- Tars2 (threonyl-tRNA synthetase 2, mitochondrial): implicated via orthology, IEA based on THS1 (Sce)
- Oplah (5-oxoprolinase (ATP-hydrolysing)): implicated via orthology, IEA based on OPLAH (Hsa)
- Gstz1 (glutathione S-transferase zeta 1): implicated via orthology, IEA based on GSTZ1 (Hsa)

Further genes annotated to more specific terms (200):
Hpd, Myo5b, Slc1a1, Bloc1s5, Ass1, Gcdh, Abat, Gatm, Kit, Acat1, Prdx1l1, Dct, Otc, Bloc1s2, Slc6a9, Amt, Slc24a5, Cxcl3, Lmbrd1, Hmgcs2, Qdpr, Grin2b, Wdfy4, Dld, Abcc8,
Ece1, Etfdh, Gpx1, Ogdhl, Ahcy, Pepd, Bloc1s6, Dph2, Bckdha, F8, Dnajc12, Bloc1s4, Ovca2, Bola3, Cps1, Nefh, Dph5, Mc1r, Htra2, Mtr, Auh, Gldc, Mmaa, Mccc2, Sardh,
Mmab, Thap11, Mitf, Hlcs, Clpb, Opa3, Idh1, Prodh2, B3gat2, Adk, Sugct, Sucla2, Gss, Pts, Mmachc, Cad, Ngf, Hal, Dcxr, D2hgdh, Slc25a2, Igfbp3, Ggt1, Kxd1, Mmadhc,
Mthfr, Slc25a32, Arg1, Idh2, Dnajc19, Myo5c, Mlph, Ap3d1, Lyst, Cpn1, Uroc1, Tdo2, Vps33a, Aldh5a1, Adsl, Slc3a1, Dbt, Psat1, Pcbd1, Tat, L2hgdh, Slc7a7, Suox, Slc6a19, Cxcr4,
Mrs2, Maoa, F10, Cxcl6, Pah, Sod2, Amt-ps1, Slc25a13, Grin2a, Gch1, Cd320, Atp1a1, Hps3, Bckdhb, Ednra, Dmgdh, Etfb, Slc7a9, Gnmt, Ddc, Acsf3, Snai2, Bckdk, Bloc1s1, Serac1,
Slc25a1, Mtrr, Hnf1a, Dtnbp1, Tyrp1, Hps5, Snapin, Fh, Duox1, Cxcl1, Acad9, Mmut, Bloc1s3, F12, Cat, Hgd, Myo5a, Ppm1k, Aass, Timm50, Dhtkd1, Hps1, Slc7a11, Duox2, Rab38,
Slc45a2, Apoe, Cacna1f, Ogdh, Psph, Rabggta, Rab27a, Nsf, Slc6a8, Etfa, Nfe2l2, Tafazzin, Atp1a2, Gpr143, Lrmda, Mccc1, Ca2, Aldh4a1, Fah, Ap3b1, Slc22a5, Bche, Fkbp1a, Gclc, Prdx1,
Hps6, F2, Hps4, Lipt2, G6pd, Arg2, Ccz1, Gria1, Slc25a18, Echdc2, Slc25a12, Icam1, Btd, Ccl5, Dyrk1a, Wdfy3, Camkmt, Ccl2, Cbs, Nppb, Dph1, Hcfc1, Oca2, Kynu, Mest
